# cell body

Organism: Homo sapiens
Source: Harmonizome dataset COMPARTMENTS Curated Protein Localization Evidence Scores
Set type: cellular component
Association: protein-cellular component associations by integrating evidence from manual literature curation
Measurement: association by literature curation

The portion of a cell bearing surface projections such as axons, dendrites, cilia, or flagella that includes the nucleus, but excludes all cell projections. (Gene Ontology, GO_0044297)

Genes (367):
CTNND2, SKOR1, TMEM100, SLC6A3, CREB3, PPP1CA, CPLX2, GRIN3A, NDN, SOD1, RAC3, EPHA5, LRRK2, HCFC1, ATXN10, SNAP25, SNCAIP, CIB1, STMN2, SRR, ANG, CALB1, CHRNA4, HDAC6, HPN,
GRIN3B, CHRNA3, CDK5R1, STRN, NSMF, RAB17, ZNF385A, ARHGEF7, GRIK3, APOE, APOD, EFHC1, FRMD7, TUBB, RACK1, CDK5, CDC42, PI4K2A, STAU1, PINK1, NRSN1, GAL, SIRT2, SLC38A7, DPYSL3,
CRHBP, STRN3, RPS6, ATP7A, PICALM, ZPR1, NCDN, RAPGEF2, GPM6A, NEURL1, TGFB2, SYNDIG1, RPL28, CXADR, DAB2IP, DVL1, LRP4, FZD3, CAD, DIXDC1, PSEN1, PSEN2, CRIPT, CNTNAP2, VTI1B,
SHANK2, SMO, P2RY1, MAP1S, SPTBN4, CCR2, ITPR3, KCNN4, KCNN3, TH, KCNN2, PTK2B, VTI1A, COBL, RAB5A, LRP6, KCNN1, GRIA1, KCNB1, CCT4, CCT2, ALCAM, CCT3, NCF1, CCT7,
CCT6A, ZPBP2, TNK2, HOMER2, HOMER1, KCNIP1, TGFB3, NAXE, NQO1, PLXDC1, RTN4, CCT8, BTD, GNAT1, CASP8, BGLAP, CACNA1F, CACNA1B, TRPV2, CACNA1A, GFAP, BRINP3, BRS3, EIF5A, PML,
KCNJ2, CRMP1, CCT5, NCF1C, SNPH, TGFB1, PPP1R1B, KATNA1, CCL2, CACNA1C, FABP7, GABRA5, EFNA2, BMPR1A, CNGA3, ASIC2, PPP1CB, TACR1, TACR3, SORL1, ATP2B2, S100B, CCR4, GABARAPL1, NPFF,
SLC12A5, MYO6, LZTS1, CCK, PODXL, BMPR2, CST3, DDC, MYO5A, FKBP4, VPS16, CADM2, SLC1A3, SLC1A4, TMPRSS5, TMPRSS3, ACSL4, RDH5, SHROOM2, TOP1, KCND3, KCND1, HTR3A, PDE1A, MYH10,
IAPP, NDUFS7, TBX21, TANC1, NTRK2, NTRK1, KNDC1, UCN, SLC5A7, GIP, NPM1, DNER, SNORA29, PDE1B, SEZ6, ADA, HTR5A, CPNE5, RLBP1, CYP11A1, UBXN1, TLR2, ILK, PRKCZ, PRKCA,
SNAP47, CALCA, PDE9A, CCNG1, TNFRSF1B, STAR, VIP, PTPRK, ACOT7, ATP6AP2, KATNB1, NEUROG1, ARG1, MBP, PARD3, DRD2, DRD4, CRHR1, DAB1, MAPK1, KISS1, FADD, DENND1A, P2RX6, P2RX4,
P2RX2, P2RX3, SIAH2, SNCB, TAC1, INHA, CAMK2D, CCN3, PMM1, PMM2, RGS10, RBFOX3, FLNA, ULK1, KLHL1, GRK4, RESP18, ADORA1, KNCN, GCOM1, HSPA1L, CNKSR2, PCP2, RARA, SNCG,
ENO2, RIN1, KCNA1, ADCY10, PCSK2, NDEL1, CNR2, PPT1, BOC, PACRG, IGSF9B, PDE11A, SYT5, ZPBP, PHAX, SLC18A2, PTPN13, SEZ6L, EZR, KLHL14, KLHL17, SST, CHRNA7, MAP2, LRP8,
ITGA8, SLC4A8, RRM1, EPHA4, EPHA7, TXN2, NRP1, GLUL, CTSV, SCN1A, SOS1, PAM, EEF1A2, ITGA1, KCNIP4, GABARAP, EPHB2, RHEB, NUMA1, CNTN2, SDC2, CYP17A1, NRSN2, TSC2, CYGB,
PSD2, RDH10, PPP5C, PJVK, SNX18, SLC25A27, KIF1A, CHRNA10, SCN8A, MAP2K1, CIT, CRH, ACVRL1, CX3CR1, PLK3, SMURF1, S100A5, TPX2, IL6ST, MYO10, CPLX1, DPYSL2, DPYSL5, BEGAIN, ASS1,
CACYBP, MAP2K4, ASCL1, UCHL1, PAFAH1B1, DLG3, RAB8A, RAB8B, TIMP2, ARHGEF2, AMFR, CANX, AGRP, CYBA, CYBB, CHRFAM7A, KCNC3, ERMN, HTR2A, AURKA, CABP1, USP33, PURA, GSK3B, GNB2,
GNB3, GNB1, CAMK2N1, BRAF, ADAM21, GRIK5, GRIK4, GRIK2, MAPK8IP1, SLC8A3, DHODH, LAMP1, CHAT, KCNJ14, KCNJ11, SEZ6L2, SPTBN2
